Term: ICD10:A81
Species: Homo sapiens
Database: DISEASES (Jensen lab), knowledge channel; confidence from 1 to 5

Genes annotated directly: confidence 4, AmyCo (10):
APCS, APOE, APP, C1QA, C1QB, C1QC, C3, PRNP, YWHAE, YWHAZ
